HP_ABNORMAL_ANKLE_MORPHOLOGY
Homo sapiens, MSigDB 2026.2.Hs, Human Phenotype Ontology

Abnormal ankle morphology. A structural anomaly of the ankle. []

Exact source: HP:0034673

Members (109):
UBA1, COL6A1, DONSON, SCN1B, HCN1, SCN2A, CD247, LIFR, ADSS1, VDR, HACD1, RPL10, COL10A1, ERLIN2, CHMP1A, TPM3, CARS1, MMP2, TPM2, APC2, RPL17, VARS1, COL6A3, GABRG2, CPA6,
SLC34A3, ORAI1, FKBP10, C18orf32, PSAT1, FIG4, NT5C2, KLHL9, PI4KA, EPG5, CYP27B1, IL2RB, NEB, SCN9A, TNNT1, SCYL2, ANO5, DPM1, ATP5F1D, FGF13, ADAMTS15, PTPN2, MAN2B1, ALAD, SVIL,
SLC4A10, GJC2, PRRT2, DYRK1A, SGCA, STX1B, COL6A2, JPH1, INPP4A, STAT4, C19orf12, DNMT3A, SCN1A, CYP2R1, PNPT1, ANKRD55, KLC4, NONO, RYR1, DAG1, FLNA, CACHD1, SPTBN4, SPG11, FLT4,
IL2RA, COL25A1, ADGRV1, DDR2, ESCO2, CAPN3, SLC1A4, SYT2, HNRNPA2B1, GABRD, REEP1, LGI4, TOR1AIP1, ERGIC1, CLCN5, DST, MAP3K20, SELENON, SLC32A1, PTPN22, ITGA7, EXT2, HNRNPH1, EXT1, COL12A1,
IDH1, NSD1, ACTA1, COG8, MAFB, RAB3GAP2, NFATC2, RTTN, MYL2
